Organism: Mus musculus
Source: MSigDB 2026.2.Mm, Mammalian Phenotype Ontology

Members (6):
Batf Cd84 Icos Il21r Rnf128 Sh2d1a

Set: MP_ABNORMAL_INTERLEUKIN_21_SECRETION
anomaly in the production or release of a pleiotropic cytokine that regulates immunoglobulin production, plasma cell and Th17 T cell differentiation, CD8+ T cell expansion, and inhibits antigen presentation by dendritic cells
Exact source: MP:0009056
